Organism: Xenopus tropicalis
Source: Alliance of Genome Resources disease annotations
Evidence codes: IEA electronic annotation

Associated genes (2):
- tap2 (transporter 2, ATP-binding cassette, sub-family B (MDR/TAP)): implicated via orthology, IEA based on TAP2 (Hsa)
- LOC116406716 (transporter 2, ATP binding cassette subfamily B member): implicated via orthology, IEA based on TAP2 (Hsa)

Disease: tuberculoid leprosy
A leprosy that results in one erythematous large plaque with well-defined borders that are elevated and that slope down into an atrophic center.
Identifier: DOID:1025
Synonyms: macular leprosies; Macular Leprosy; Neural Leprosies; Neural Leprosy; smooth leprosy; tuberculoid leprosies
Parent terms: is a Paucibacillary Leprosy
